Organism: Canis lupus familiaris
Source: Gene Ontology annotations
Aspect: biological process
Evidence codes: IBA biological aspect of ancestor; IEA electronic annotation

Genes annotated directly (2):
- SLC30A3 (solute carrier family 30 member 3): involved in, IBA; IEA
- SLC30A8 (solute carrier family 30 member 8): involved in, IBA; IEA

Genes annotated directly: involved in, IEA (6):
- CRIP1 (cysteine rich protein 1)
- HVCN1 (hydrogen voltage gated channel 1)
- PAM (peptidylglycine alpha-amidating monooxygenase)
- SLC30A2 (solute carrier family 30 member 2)
- SLC30A4 (solute carrier family 30 member 4)
- ZACN

Further genes annotated to more specific terms (13):
A0A8I3MGP6 A0A8I3NGB2 A0A8I3NL40 GLRA1 GLRA2 LOC119877135 MT-III MT1E MT2A MT4 MTF1 SLC30A1 SLC30A10

GO term: response to zinc ion
Any process that results in a change in state or activity of a cell or an organism (in terms of movement, secretion, enzyme production, gene expression, etc.) as a result of a zinc ion stimulus.
Identifier: GO:0010043
Synonyms: response to zinc
Parent terms: is a response to metal ion
Child terms with annotated genes: cellular response to zinc ion (12); stress response to zinc ion (2)
